Organism: Homo sapiens
Source: miEAA, GO Annotations indirect mature

microRNAs (12):
hsa-miR-136-3p, hsa-miR-6846-3p, hsa-miR-296-3p, hsa-miR-6801-3p, hsa-miR-4755-3p, hsa-miR-6785-3p, hsa-miR-6810-3p, hsa-miR-4632-3p, hsa-miR-335-5p, hsa-miR-6752-3p, hsa-miR-132-3p, hsa-miR-210-3p

microRNA set: neuronal action potential propagation (GO:0019227)
